Organism: Rattus norvegicus
Source: Alliance of Genome Resources disease annotations
Evidence codes: IEA electronic annotation

Associated genes (1):
- Gpc3 (glypican 3): marker via orthology, IEA based on GPC3 (Hsa)

Disease: placental site trophoblastic tumor
A choriocarcinoma that is characterized by low beta-hCG levels and arises from neoplastic transformation of intermediate trophoblastic cells.
Identifier: DOID:3596
Synonyms: placental-site gestational trophoblastic neoplasm; placental-site trophoblastic tumors; placental site trophoblastic tumour; placental trophoblastic tumor; placental trophoblastic tumors
Parent terms: is a choriocarcinoma
